GO term: osteoblast differentiation
Species: Homo sapiens
Database: Gene Ontology annotations
Description: The process whereby a relatively unspecialized cell acquires the specialized features of an osteoblast, a mesodermal or neural crest cell that gives rise to bone.
Identifier: GO:0001649
Synonyms: osteoblast cell differentiation
Parent terms: is a cell differentiation; part of ossification
Child terms with annotated genes: osteoblast fate commitment (1); osteoblast development (7)
Aspect: biological process
Evidence codes: HDA high-throughput direct assay; IBA biological aspect of ancestor; IDA direct assay; IEA electronic annotation; IEP expression pattern; IGI genetic interaction; IMP mutant phenotype; ISS sequence or structural similarity; TAS traceable author statement

Genes annotated directly (74):
- ACVR1 (activin A receptor type 1): involved in, IDA PMID:18436533
- ACVR2A (activin A receptor type 2A): involved in, IDA PMID:18436533
- AKT1 (AKT serine/threonine kinase 1): involved in, IDA PMID:22869525
- ALPL (alkaline phosphatase, biomineralization associated): involved in, HDA (results in determination of mesenchymal stem cell) PMID:16210410
- ALYREF (Aly/REF export factor): involved in, HDA (results in determination of mesenchymal stem cell) PMID:16210410
- AMELX (amelogenin X-linked): involved in, ISS PMID:1734713
- ATP5F1B (ATP synthase F1 subunit beta): involved in, HDA (results in determination of mesenchymal stem cell) PMID:16210410
- BCAP29 (B cell receptor associated protein 29): involved in, HDA (results in determination of mesenchymal stem cell) PMID:16210410
- BGLAP (bone gamma-carboxyglutamate protein): involved in, IEP PMID:17023519; IBA; IEA
- BMP2 (bone morphogenetic protein 2): acts upstream of or within, IDA PMID:15150273; IDA PMID:22705305 | involved in, IDA PMID:15254224; IDA PMID:18436533; IDA PMID:20576608; IDA (occurs in mesenchymal stem cell of adipose tissue) PMID:23399447; 2 more
- BMP4 (bone morphogenetic protein 4): involved in, IDA PMID:17720811; IEA
- BMP7 (bone morphogenetic protein 7): involved in, IDA PMID:18436533
- BMPR1B (bone morphogenetic protein receptor type 1B): involved in, IMP (occurs in mesenchymal stem cell of the bone marrow) PMID:28214897; IEA
- BMPR2 (bone morphogenetic protein receptor type 2): involved in, IMP (occurs in mesenchymal stem cell of adipose tissue) PMID:22684006; IEA
- CAT (catalase): involved in, HDA (results in determination of mesenchymal stem cell) PMID:16210410
- CCDC47 (coiled-coil domain containing 47): involved in, HDA (results in determination of mesenchymal stem cell) PMID:16210410
- CCL3 (C-C motif chemokine ligand 3): involved in, IEP PMID:21403648
- CCN2 (cellular communication network factor 2): involved in, IMP PMID:39414788
- CLTC (clathrin heavy chain): involved in, HDA (results in determination of mesenchymal stem cell) PMID:16210410
- COL6A1 (collagen type VI alpha 1 chain): involved in, HDA (results in determination of mesenchymal stem cell) PMID:16210410
- CTNNB1 (catenin beta 1): involved in, IMP (occurs in mesenchymal stem cell of the bone marrow) PMID:24023731
- CYP24A1 (cytochrome P450 family 24 subfamily A member 1): involved in, IEP PMID:17023519
- DDX21 (DExD-box helicase 21): involved in, HDA (results in determination of mesenchymal stem cell) PMID:16210410
- DHX9 (DExH-box helicase 9): involved in, HDA (results in determination of mesenchymal stem cell) PMID:16210410
- DNAJC13 (DnaJ heat shock protein family (Hsp40) member C13): involved in, HDA (results in determination of mesenchymal stem cell) PMID:16210410
- FASN (fatty acid synthase): involved in, HDA (results in determination of mesenchymal stem cell) PMID:16210410
- FBL (fibrillarin rRNA 2'-O-methyltransferase): involved in, HDA (results in determination of mesenchymal stem cell) PMID:16210410
- GLI1 (GLI family zinc finger 1): involved in, IDA PMID:12165851
- GLI2 (GLI family zinc finger 2): involved in, IDA PMID:12165851
- GTPBP4 (GTP binding protein 4): involved in, HDA (results in determination of mesenchymal stem cell) PMID:16210410
- HNRNPC (heterogeneous nuclear ribonucleoprotein C): involved in, HDA (results in determination of mesenchymal stem cell) PMID:16210410
- HNRNPU (heterogeneous nuclear ribonucleoprotein U): involved in, HDA (results in determination of mesenchymal stem cell) PMID:16210410
- HSD17B4 (hydroxysteroid 17-beta dehydrogenase 4): involved in, HDA (results in determination of mesenchymal stem cell) PMID:16210410
- HSPE1 (heat shock protein family E (Hsp10) member 1): involved in, HDA (results in determination of mesenchymal stem cell) PMID:16210410
- IARS1 (isoleucyl-tRNA synthetase 1): involved in, HDA (results in determination of mesenchymal stem cell) PMID:16210410
- IBSP (integrin binding sialoprotein): involved in, HDA (results in determination of mesenchymal stem cell) PMID:16210410
- IGFBP2 (insulin like growth factor binding protein 2): involved in, IDA PMID:26773517
- ITGA11 (integrin subunit alpha 11): involved in, HDA (results in determination of mesenchymal stem cell) PMID:16210410
- KCNQ1OT1 (KCNQ1 opposite strand/antisense transcript 1): acts upstream of, IMP (occurs in mesenchymal stem cell of the bone marrow) PMID:30703347
- LEF1 (lymphoid enhancer binding factor 1): involved in, IEP PMID:20128911
- MIR346 (microRNA 346): involved in, IMP (part of mesenchymal stem cell differentiation; occurs in mesenchymal stem cell of the bone marrow) PMID:24023731
- MRC2 (mannose receptor C-type 2): involved in, HDA (results in determination of mesenchymal stem cell) PMID:16210410
- MT-RNR1 (mitochondrially encoded 12S RNA): involved in, IDA PMID:30468456
- MYBBP1A (MYB binding protein 1a): involved in, HDA (results in determination of mesenchymal stem cell) PMID:16210410
- MYOC (myocilin): involved in, IDA PMID:23629661; IBA; IEA
- NOG (noggin): involved in, ISS; IEA; ISS PMID:10780858
- PHB1 (prohibitin 1): involved in, HDA (results in determination of mesenchymal stem cell) PMID:16210410
- PSMC2 (proteasome 26S subunit, ATPase 2): involved in, HDA (results in determination of mesenchymal stem cell) PMID:16210410
- PTPRB (protein tyrosine phosphatase receptor type B): involved in, IDA PMID:22869525
- RBMX (RNA binding motif protein X-linked): involved in, HDA (results in determination of mesenchymal stem cell) PMID:16210410
- RDH14 (retinol dehydrogenase 14): involved in, HDA (results in determination of mesenchymal stem cell) PMID:16210410
- RPS15 (ribosomal protein S15): involved in, HDA (results in determination of mesenchymal stem cell) PMID:16210410
- RRAS2 (RAS related 2): involved in, HDA (results in determination of mesenchymal stem cell) PMID:16210410
- RRBP1 (ribosome binding protein 1): involved in, HDA (results in determination of mesenchymal stem cell) PMID:16210410
- RSL1D1 (ribosomal L1 domain containing 1): involved in, HDA (results in determination of mesenchymal stem cell) PMID:16210410
- RUNX2 (RUNX family transcription factor 2): involved in, TAS PMID:12217689; IEP PMID:20128911; IGI with RNAcentral:URS0000446722_9606 (occurs in aortic smooth muscle cell) PMID:25012146; IEA
- SEMA7A (semaphorin 7A (JohnMiltonHagen blood group)): involved in, HDA (results in determination of mesenchymal stem cell) PMID:16210410
- SFRP1 (secreted frizzled related protein 1): involved in, IEP PMID:16149051
- SMAD1 (SMAD family member 1): involved in, IDA PMID:34948289; IEA
- SMAD5 (SMAD family member 5): involved in, IDA (occurs in periodontal ligament) PMID:30378100; IDA PMID:34948289
- SMAD9 (SMAD family member 9): involved in, IDA PMID:34948289
- SNAI1 (snail family transcriptional repressor 1): involved in, IEP PMID:20128911; IEA
- SNAI2 (snail family transcriptional repressor 2): involved in, IEP PMID:20128911; IEA
- SND1 (staphylococcal nuclease and tudor domain containing 1): involved in, HDA (results in determination of mesenchymal stem cell) PMID:16210410
- SNRNP200 (small nuclear ribonucleoprotein U5 subunit 200): involved in, HDA (results in determination of mesenchymal stem cell) PMID:16210410
- SOX2 (SRY-box transcription factor 2): involved in, IDA PMID:18187129
- SP7 (Sp7 transcription factor): involved in, IDA PMID:18932205; IEA; ISS PMID:11792318
- SYNCRIP (synaptotagmin binding cytoplasmic RNA interacting protein): involved in, HDA (results in determination of mesenchymal stem cell) PMID:16210410
- TMT1A (thiol methyltransferase 1A): involved in, IMP PMID:34226523
- TNC (tenascin C): involved in, HDA (results in determination of mesenchymal stem cell) PMID:16210410
- TPM4 (tropomyosin 4): involved in, HDA (results in determination of mesenchymal stem cell) PMID:16210410
- UFL1 (UFM1 specific ligase 1): involved in, HDA (results in determination of mesenchymal stem cell) PMID:16210410
- VCAN (versican): involved in, HDA (results in determination of mesenchymal stem cell) PMID:16210410
- ZNF25 (zinc finger protein 25): involved in, IMP PMID:27814695

Genes annotated directly: involved in, IEA (20):
BMP3 BMP6 BMPR1A CCN4 COL1A1 FHL2 GABBR1 GDF10 IGF1 IGF2 IGFBP3 IGFBP5 MAP2K6 MAP3K7 MAPK11 NR1I3 PENK SMAD3 SMAD4 SPP1

Genes annotated directly: involved in, ISS (4):
- CREB3L1 (cAMP responsive element binding protein 3 like 1)
- MEF2C (myocyte enhancer factor 2C)
- NF1 (neurofibromin 1)
- SOX8 (SRY-box transcription factor 8)

Genes annotated directly: involved in, ISS; IEA (7):
- DLX5 (distal-less homeobox 5)
- EPHA2 (EPH receptor A2)
- FIGNL1 (fidgetin like 1)
- LGR4 (leucine rich repeat containing G protein-coupled receptor 4)
- MSX2 (msh homeobox 2)
- PANX3 (pannexin 3)
- SIRT7 (sirtuin 7)

Shown not to apply (1):
- LRRC17 (leucine rich repeat containing 17): involved in, ISS

Further genes annotated to more specific terms (7):
- TNN (tenascin N)
- CLEC5A (C-type lectin domain containing 5A)
- LIMD1 (LIM domain containing 1)
- SH3PXD2B (SH3 and PX domains 2B)
- MEN1 (menin 1)
- PTHLH (parathyroid hormone like hormone)
- ACHE (acetylcholinesterase (Yt blood group))
